protein sumoylation
Caenorhabditis elegans, Gene Ontology annotations

The process in which a SUMO protein (small ubiquitin-related modifier) is conjugated to a target protein via an isopeptide bond between the carboxy-terminus of SUMO with an epsilon-amino group of a lysine residue of the target protein.

Identifier: GO:0016925
Synonyms: protein sumolation; small ubiquitin-related protein 1 conjugation; SUMO-protein conjugation; sumoylation
Parent terms: is a peptidyl-lysine modification; is a protein modification by small protein conjugation
Aspect: biological process
Evidence codes: IBA biological aspect of ancestor; IDA direct assay; IEA electronic annotation; IMP mutant phenotype

Genes annotated directly (8):
- ubc-9 (SUMO-conjugating enzyme UBC9): involved in, IDA PMID:15107848; IDA PMID:19111656; IDA PMID:24933177; IMP PMID:25475837; 2 more
- ZK1248.11 (E3 SUMO-protein ligase NSE2): involved in, IBA; IEA
- smo-1 (Small ubiquitin-related modifier): involved in, IMP PMID:25475837; IBA
- ulp-4 (Ubiquitin-like protease 4): involved in, IEA
- aos-1 (SUMO-activating enzyme subunit aos-1): involved in, IDA PMID:15107848; IBA; IEA
- miz-1 (SP-RING-type domain-containing protein;Zmiz1 N-terminal tetratricopeptide repeat domain-containing protein): involved in, IBA
- gei-17 (E3 SUMO-protein ligase gei-17): involved in, IDA PMID:15654100; IDA PMID:19111656; IMP (happens during DNA damage response; happens during WBls:0000003) PMID:19111656; IDA PMID:25475837; 3 more
- uba-2 (SUMO-activating enzyme subunit uba-2): involved in, IDA PMID:15107848; IEA; IBA
